Curated Gene Ontology annotations of one organism
Evidence codes: ISS sequence or structural similarity

double-stranded DNA binding (molecular function, GO:0003690)
- MP (Movement protein): enables, ISS

host cytoskeleton (cellular component, GO:0044163)
- MP: located in, ISS

Organism: Tobacco mosaic virus strain Korean
